Organism: Homo sapiens
Source: Enrichr library lncHUB lncRNA Co-Expression
Set type: genes whose expression correlates most with the named gene across public RNA-seq samples
Resource: https://amp.pharm.mssm.edu/lnchub/

Genes (100):
USP6, ZNF578, PRR23A, ZAN, ZNF676, TPTE2, CECR2, SALL4, PHTF2, ZNF490, ZNF705EP, ZNF98, NR6A1, DAZL, SPMIP9, HIC2, C19orf85, OR4D10, RNF216, TCL1A, NANOS3, HCN4, ZNF705B, PIM2, RAB15,
NANOGP8, TCL1B, CASTOR2, ZNF534, PIWIL2, MYBL2, HERC5, LUZP4, ZNF99, AEN, HYAL4, ZFP42, TSPYL6, DMRT1, TCP1, ABCD4, TUBB8, L1TD1, GIP, OOEP, ZNF728, WNT8A, AKAP3, UBTFL1, RNF17,
POU5F1, ZNF729, DDX43, PHC1, IQCF1, REDIC1, ELAVL2, WDHD1, ADD2, BEND3, ANHX, VRTN, KHDC3L, ALPL, OR7E24, ZNF492, TBPL2, RBMXL2, GJA10, GABRA3, RUBCN, ZNF705D, MKRN1, DDX4, TMEM170A,
NEIL2, FBXO36, CPEB1, GPHA2, ZBTB39, KLHL18, HDGFL1, SLC35G3, ZNF705G, NANOG, RBMXL3, RPRM, DCAF4L2, DCAF4L1, SOCS4, CLEC4D, NLRP9, TET1, SLC66A3, ERVW-1, ZNF716, POU5F1B, DPPA5, FAM124B, OTUD6A

Set: LINC00529
